GO Biological Process 2026
Organism: Homo sapiens
Source: Enrichr
Each entry lists genes annotated to a Gene Ontology biological process.

## Aminophospholipid Transport (GO:0015917)
Genes: ATP11B, ATP8A1, ATP8A2, CDC50A, CDC50B, SCARB2

## Ammonium Homeostasis (GO:0097272)
Genes: GLUL, OTC, RHAG, RHBG, RHCE, RHCG, RHD, SLC12A1

## Amylin Receptor Signaling Pathway (GO:0097647)
Genes: CALCA, CALCR, IAPP, RAMP1, RAMP2, RAMP3

## Response to DNA Damage Checkpoint Signaling (GO:0072423)
Genes: APAF1, EME1, FBH1, MUS81, SLX4, SMC1A

## Anterior/posterior Axis Specification, Embryo (GO:0008595)
Genes: CRIPTO, FZD5, HOXD8, TASOR, TBX3, TBXT

## Positive Regulation of miRNA-mediated Gene Silencing (GO:2000637)
Genes: FMR1, FXR1, PUM1, PUM2, RIPK1, TIAL1, ZFP36

## Anterograde Axonal Protein Transport (GO:0099641)
Genes: DLG2, HSPB1, KIF5A, KIF5B, KIF5C, MAP1A, MAPK8IP3, RAB27B

## Negative Regulation of Regulated Secretory Pathway (GO:1903306)
Genes: ADRA2A, CBARP, FMR1, RAP1A, RAP1B, REST, STXBP3, SYT4

## Anti-Mullerian Hormone Receptor Signaling Pathway (GO:1990262)
Genes: AMH, AMHR2, BMPR1A, SMAD1, SMAD5

## Protein Import (GO:0017038)
Genes: APOE, CLU, GPIHBP1, LAMP2, PRF1, SNX33

## Antigen Processing and Presentation of Endogenous Peptide Antigen via MHC Class I (GO:0019885)
Genes: B2M, ERAP1, ERAP2, HLA-A, IDE, TAP1, TAP2

## Antigen Processing and Presentation of Exogenous Peptide Antigen via MHC Class I (GO:0042590)
Genes: CLEC4A, HLA-A, IFI30, IKBKB, LNPEP, MFSD6, MPEG1, PSMB10

## Antigen Processing and Presentation of Exogenous Peptide Antigen via MHC Class Ib (GO:0002477)
Genes: B2M, HLA-A, HLA-B, HLA-C, HLA-E, HLA-F, HLA-G

## Cellular Response to Vasopressin (GO:1904117)
Genes: ADCY6, SCNN1A, SCNN1B, SCNN1D, SCNN1G

## Antigen Processing and Presentation, Endogenous Lipid Antigen via MHC Class Ib (GO:0048006)
Genes: CD1A, CD1B, CD1C, CD1D, CD1E

## Antigen Processing and Presentation, Exogenous Lipid Antigen via MHC Class Ib (GO:0048007)
Genes: CD1A, CD1B, CD1C, CD1D, CD1E

## Apoptotic Chromosome Condensation (GO:0030263)
Genes: ACIN1, DFFB, ERN2, GPER1, TOP2A

## Arachidonate Secretion (GO:0050482)
Genes: ACE, BDKRB2, DRD2, DRD3, DRD4, NMUR2, PLA2G1B, PNPLA8

## Arachidonate Transport (GO:1903963)
Genes: ACE, BDKRB2, DRD2, DRD3, DRD4, NMUR2, PLA2G1B, PNPLA8

## Aspartate Family Amino Acid Biosynthetic Process (GO:0009067)
Genes: ASNS, GOT1, GOT1L1, HACL2, MTHFD1, MTHFR, MTR, MTRR

## Aspartate Metabolic Process (GO:0006531)
Genes: ASS1, DDO, GOT1, GOT1L1, GOT2

## Astrocyte Differentiation (GO:0048708)
Genes: CDK6, DLL1, EIF2B5, HES5, S100A9, STAT3

## Atrial Cardiac Muscle Cell Membrane Repolarization (GO:0099624)
Genes: KCNA5, KCNJ3, KCNJ5, KCNN2, KCNQ1

## Atrial Cardiac Muscle Cell to AV Node Cell Signaling (GO:0086026)
Genes: ANK2, GJA1, GJC1, KCNA5, KCNE5, KCNQ1, SCN3B, SCN5A

## Atrial Cardiac Muscle Tissue Morphogenesis (GO:0055009)
Genes: BMP10, ENG, MYH6, NOG, PROX1

## Atrioventricular Node Development (GO:0003162)
Genes: GATA4, GATA6, MAML1, NKX2-5, NOTCH2

## Atrioventricular Valve Formation (GO:0003190)
Genes: DCHS1, GATA4, HEY1, NOTCH1, OLFM1, SMAD4, ZFPM1

## Induction of Bacterial Agglutination (GO:0043152)
Genes: DMBT1, FGA, FGB, RNASE2, RNASE3

## Autophagosome Membrane Docking (GO:0016240)
Genes: ATG14, ATP2A2, CALM1, SNAP29, STX17, VAMP8, VMP1

## Axo-dendritic Protein Transport (GO:0099640)
Genes: DLG2, HSPB1, KIF5A, KIF5B, KIF5C, MAP1A, MAPK8IP3, RAB27B

## Axo-dendritic Transport (GO:0008088)
Genes: APBA1, APP, DCTN1, MAPT, SPG11, TMEM230

## Axon Choice Point Recognition (GO:0016198)
Genes: APP, GAP43, ROBO1, ROBO2, ROBO3

## Axon Extension Involved in Axon Guidance (GO:0048846)
Genes: ALCAM, NRP1, NRP2, SEMA3A, SEMA3F, SLIT1, SLIT2, SLIT3

## Positive Regulation of Interleukin-18 Production (GO:0032741)
Genes: CASP1, DHX9, GBP5, GSDMD, NLRP9, TLR2, TLR9

## Regulation of miRNA Catabolic Process (GO:2000625)
Genes: LIN28B, PNPT1, QKI, TENT2, ZC3H12A, ZSWIM8

## Positive Regulation of Protein Tyrosine Kinase Activity (GO:0061098)
Genes: ABI1, CASS4, CSF1R, DOK7, LILRA5, NEDD9, SRCIN1, UNC119

## B Cell Chemotaxis (GO:0035754)
Genes: CH25H, CXCL13, CYP7B1, GAS6, HSD3B7, PIK3CD

## Basement Membrane Assembly (GO:0070831)
Genes: COL8A1, COL8A2, NTN4, PXDN, RAMP2

## Basic Amino Acid Transport (GO:0015802)
Genes: SLC15A4, SLC38A3, SLC3A1, SLC3A2, SLC66A1, SLC7A1, SLC7A5, SLC7A7

## Behavioral Fear Response (GO:0001662)
Genes: ATP1A2, DRD4, GRM7, HTR1A, HTR2C, MAPK8IP2

